Organism: Homo sapiens
Source: DisGeNET, all sources
Class: Disease or Syndrome

Score 0.3 or more (4):
MYBPC1, TNNI2, TPM2, FBN2

Score 0.1 to 0.3 (16):
- ECEL1 (endothelin converting enzyme like 1)
- MYH3 (myosin heavy chain 3)
- PIEZO2 (piezo type mechanosensitive ion channel component 2)
- MYH8 (myosin heavy chain 8)
- SYNE1 (spectrin repeat containing nuclear envelope protein 1)
- ACADM (acyl-CoA dehydrogenase medium chain)
- GLI3 (GLI family zinc finger 3)
- RYR1 (ryanodine receptor 1)
- USH2A (usherin)
- FIG4 (FIG4 phosphoinositide 5-phosphatase)
- MAGEL2 (MAGE family member L2)
- KLHL7 (kelch like family member 7)
- CCDC47 (coiled-coil domain containing 47)
- ATAD1 (ATPase family AAA domain containing 1)
- CHST14 (carbohydrate sulfotransferase 14)
- LGI4 (leucine rich repeat LGI family member 4)

Score below 0.1, mostly text-mined (2):
- TNNT3 (troponin T3, fast skeletal type)
- NALCN (sodium leak channel, non-selective)

Disease: Distal arthrogryposis syndrome
UMLS: C0265213
